# FEZF2 (FEZ family zinc finger 2)

Organism: Homo sapiens
Source: ChEA3 tissue library, brain
Content: genes co-expressed with the factor in samples of this tissue

Co-expressed genes (300):
FOXG1, NEUROD6, BCL11A, LHX2, NFIA, TCF4, LRP8, EMX1, ZNF471, ALPK1, ZNF154, NFIB, TBR1, PHIP, BCL11B, ADAM32, KYNU, EMX2, CTTNBP2, ASTN2, MPPED2, DMRT3, TIGD1, XAF1, MYLK3,
RP11-455G16.1, CSPG4P12, FAM228B, CFAP69, RP11-536C10.3, NEUROG2, FBXO15, ACOT11, DMRTA2, SPTLC3, ZFPM2, POU2AF1, ZNF19, KLRD1, TPRXL, HECW1, CREB5, KAT6B, KCNE4, NPIPB5, FSIP2, POLR2J3, CCSER1, HEY1, SZT2,
CCDC169, FRK, SYNE2, NR2E1, HLA-V, HTN1, ZFHX3, DAB1, H3-3B, CDH23, RP11-216M21.1, SLA, RP11-1212A22.4, RP11-749H20.3, REXO1L1P, CCDC125, TMEM212, LINC02898, AL023806.1, INTU, RDH16, RP1-76C18.1, GADL1, MIPOL1, CFLAR,
NPIPB3, RASEF, GOLGA8A, AP000438.4, AC009060.1, IQGAP3, RPAP2, ZC3H11D, TPH2, FAM241A, TCAF2, ATXN3, FOS, HYDIN2, NPIPA7, TEX35, FCRL5, NOPCHAP1, SLC22A25, ABCA6, HP1BP3, B4GALNT2, SFT2D2, SHISA9, INSL6,
REL, HDAC9, EFHC1, LST1, RP11-52B19.1, CNGB1, CLN5, FOXN4, NTRK3, ERVW-1, YLPM1, ADD2, ANKRD36C, FYB1, SLCO5A1, EML6, CTD-2554C21.2, RP11-662B19.1, WTIP, SSBP2, ZNF292, USP17L2, MASP1, ZSCAN30, WDPCP,
MAB21L3, PCNT, TRAPPC3L, CYP3A5, RBM25, SULT1B1, TOB1, PARP15, ZCCHC8, DAAM1, ANKZF1, CCDC57, ZNF638, GSTM2, EOMES, DNM1P51, MYT1L, DPY19L2, SETBP1, FCN1, PNISR, PLEKHA5, LINC02210, CTDSPL2, IGSF9,
OR1L6, ANKRD36, SEZ6, GALR1, AKR1B15, RP1-130L23.1, KMT2E, GPS2P2, ARL11, KIAA1328, KRTAP5-1, DSCAML1, POTEC, ELAPOR1, ATP9B, NUDT3, SCGB2B2, PHACTR1, CLK1, NDST4, TNRC18P1, EPPIN, TOGARAM2, CYB5R4, DRC4,
GLI3, TEX101, NXNL2, MIR9-1HG, TBC1D8B, GAPDHP66, EPHA5, CASP2, XRCC2, AGO1, ZNF135, GOLGA6L5P, CTD-2012B7.1, TOP3A, C4BPB, KMT2A, GAPDHP42, ANKRD20A19P, PROM2, ZEB2, PGAP1, ANKRD30BL, NOL4, ANHX, BNIP3L,
OLA1P3, ZNF670-ZNF695, LINC01347, BLOC1S6, OR10G8, KMT2C, RP11-124L9.2, NYAP2, CSMD2, SLC22A8, AGO3, CDON, CCNT1, TPTEP1, TMEM161B, DELEC1, CATSPER2, SLC22A24, SHPRH, FAM153B, ANKLE1, AACS, ADAMTS9, SLC5A1, CELF2,
TMEM182, HELB, NUTM2HP, CA5B, TMPRSS11B, MUC6, ADAMTSL3, ACSM2B, CCDC122, ANKRD36BP2, CH17-5A7.1, MFAP1P1, RP11-1174L13.2, POGZ, OPRD1, MROH7, DAZAP2, ARMH4, MID1, MAGI2, CHD5, TARBP1, C2orf69P2, SHANK2, OPRM1,
LUC7L3, HOOK2, DUX4L50, COL24A1, SREK1, ST6GAL2, TAC4, ADGB, NIBAN3, HLA-F, THUMPD1, UNC79, CCDC171, C10orf53, KCNQ3, SLC14A2, ODF2L, SNX18P4, ZNF37A, ANKRD20A5P, GSTO2, SRGAP3, CYB5R5, HEATR4, ST18,
GRIP1, ZNF532, NEDD4, PRDM2, CADPS, CNTNAP2, MAP1B, SLFN12L, ZNF785, TMEM236, CKB, GPR12, CAMKV, KCNK6, KRT8P48, KRABD2, HSD17B2, ABCB9, RGPD5, CYP46A1, LRRC37A2, DYNAP, THSD7A, ADH4, EIF4EP1
